concurrence
Homo sapiens, Harmonizome dataset GeneRIF Biological Term Annotations

Set type: biological term
Association: gene-biological term associations from literature-supported statements describing functions of genes
Measurement: association by literature curation

Genes (13):
- CXCL1 (C-X-C motif chemokine ligand 1)
- CXCR2 (C-X-C motif chemokine receptor 2)
- EGFR (epidermal growth factor receptor)
- GH1 (growth hormone 1)
- GHRL (ghrelin and obestatin prepropeptide)
- IGF1 (insulin like growth factor 1)
- IGFBP3 (insulin like growth factor binding protein 3)
- JAK2 (Janus kinase 2)
- MAPT (microtubule associated protein tau)
- SCN5A (sodium voltage-gated channel alpha subunit 5)
- SERPINA1 (serpin family A member 1)
- SNCA (synuclein alpha)
- STAT3 (signal transducer and activator of transcription 3)
